U5 snRNA binding
Danio rerio, Gene Ontology annotations

Binding to a U5 small nuclear RNA (U5 snRNA).

Identifier: GO:0030623
Parent terms: is a snRNA binding
Aspect: molecular function
Evidence codes: IEA electronic annotation

Genes annotated directly (1):
- prpf8 (pre-mRNA processing factor 8): enables, IEA
